GO term: aspartate transmembrane transport
Species: Xenopus laevis
Database: Gene Ontology annotations
Description: The process in which aspartate is transported across a lipid bilayer, from one side of a membrane to the other.
Identifier: GO:0015810
Parent terms: is a amino acid transmembrane transport; is a C4-dicarboxylate transport; is a acidic amino acid transport; is a nitrogen compound transport; is a carboxylic acid transmembrane transport
Aspect: biological process
Evidence codes: ISS sequence or structural similarity

Genes annotated directly (1):
- lrrc8e.L (leucine rich repeat containing 8 VRAC subunit E L homeolog): acts upstream of or within, ISS
